atp-binding cassette (abc) transporter complex
Homo sapiens, Harmonizome dataset COMPARTMENTS Curated Protein Localization Evidence Scores

A complex for the transport of metabolites into and out of the cell, typically comprised of four domains; two membrane-associated domains and two ATP-binding domains at the intracellular face of the membrane, that form a central pore through the plasma membrane. Each of the four core domains may be encoded as a separate polypeptide or the domains can be fused in any one of a number of ways into multidomain polypeptides. In Bacteria and Archaebacteria, ABC transporters also include substrate binding proteins to bind substrate external to the cytoplasm and deliver it to the transporter. (Gene Ontology, GO_0043190)

Set type: cellular component
Association: protein-cellular component associations by integrating evidence from manual literature curation
Measurement: association by literature curation

Genes (6):
ABCB6, ABCD4, ABCA2, ABCB8, ABCA7, ABCF2
